Organism: Homo sapiens
Source: KEA3, HIPPIE library
Content: binding partners from HIPPIE

Interacting proteins (33):
AKT1 ANXA7 APP BRINP1 CAMK1 CAMK1D CAMK4 CSNK1E DDB1 ELAC2 FBXL6 GARRE1 GCH1 HSP90AA1 HSP90AB1 KIAA2013 LPIN3 NSA2 NTHL1 PICALM PRKAA1 PRKAB1 PRKAB2 PRKAG3 RPS10
RUVBL2 SAFB2 SGK1 TRIM11 YWHAB YWHAG YWHAH YWHAQ

Kinase: CAMKK1 (calcium/calmodulin dependent protein kinase kinase 1)
